# COV644

Organism: Homo sapiens
Source: Harmonizome dataset CCLE Cell Line Gene Expression Profiles
Set type: cell line
Association: gene-cell line associations by differential expression of gene across cell lines
Measurement: gene expression by microarray

cell line derived from ovary (Cancer Cell Line Encyclopedia)

High expression (320):
CREG2, WNT1, WNT10B, SNAPIN, KCNK15, PLAAT5, MUCL3, INTS3, LINC00113, DENND4B, IGFL1, CRTC2, RAB3IP, SLC39A1, YIPF6, JTB, CYSTM1, ILF2, MTCL1, FIS1, ABCA7, CLDN15, BTBD16, ANO2, SLC6A1,
TPPP, GKN2, SKP1, LRRC1, HAGHL, RALA, S100A7A, ATP6V1C2, CCT5, ZNF579, UBE2B, ZNF331, TRIM17, GSDME, C20orf144, FXYD4, ALPL, SCARA5, CNOT2, SIK1, LINC00323, CASP9, CCT2, KCMF1, GUCA2B,
BACE2, CARNS1, KLK11, TMEM151A, IGFALS, DAW1, NR4A2, LOC401463, SPINK4, SLC22A24, YEATS4, COBL, LGALS13, SLC27A3, OR5E1P, TMPRSS3, PDE10A, BCKDHB, ZNF230, TOR1AIP2, JOSD1, SP6, PTPRR, EMP2, ERLN,
ARHGEF16, NPFFR2, TAS2R40, FAM177A1, SLC9A1, FRS2, VTN, CLIC6, TTC22, SYTL4, MATN3, UPK1B, ZIM3, UPK3B, IDI1, SLC30A7, CHMP1B, ST6GAL2, SPOCK2, INHA, MAFK, RIMKLB, TESC, SMIM5, WDR44,
LOC388942, MSLN, CGA, ESYT3, GNG13, AFDN-DT, TMEM179B, PTP4A1, AKR7A3, COL4A4, ARAP2, AIMP2, SPZ1, NEGR1, PLAUR, SPEM2, EN2, CTSE, PTER, PLAC4, BRICD5, LINC00473, DMRTB1, PRSS30P, CXADR,
KLHL31, MYL2, HERPUD2, SNHG9, NUP107, RNF149, TMED4, LINC02901, AHI1-DT, KDELR2, OSBPL3, SOX8, ASB12, MIR3936HG, SLC17A5, MALSU1, KLK7, SIK2, SERTAD3, RNF32, ZNF552, FSTL3, KRT71, ANKH, SLC15A2,
ECEL1, GTF2IRD1, KCNQ1OT1, VGLL3, C1GALT1, TMF1, CXCL16, KLK13, JRKL, PNPLA4, ZNF404, ERP44, ARHGAP42, NYAP2, UBQLN3, RPL13AP17, SNRPE, S100A6, ASPHD1, INSL4, VENTXP1, VWA5A, C1orf87, UBE2Q2, OR12D2,
FAM221A, AFDN, TLR8-AS1, NR4A3, SEMA3B, PCDHGA9, C5orf47, PDCL2, SLC25A31, SLC9A2, PON3, FABP3, OTULIN, TMEM248, FPGT, LOC100130964, ZNF816, C6orf132, OR52A1, ADAMTS9-AS2, NAPEPLD, SLC6A19, PPP1R36, DKFZP434J0226, PSMC2,
KIT, YWHAG, GTF2A2, ZNRF2, ZNF880, C10orf67, LOC100505938, PDCD6, XCL1, MACC1, SLC25A4, LPL, PSG4, CUX1, ZNF252P-AS1, SYCE1L, MTARC1, AP5B1, MOB3B, LINC00163, TYW1, PSG2, IPCEF1, LRRC55, CAPN6,
SLC7A2, ZNF137P, LOC100506725, C1QTNF7, SLC1A3, DUSP8, GUCA2A, CA9, ISG20, HSPB8, RNF103, MFAP5, OSTCP1, CYCS, FAM167A, PSMA5, AGAP1, SUCLG2, MYRF, ATG4A, ZNF528, KL, CD9, DHRS1, PGM2L1,
RHPN2, HSD3B1, ECHDC3, FGF19, DOK7, MCF2L, NUP210L, FREY1, NPY6RP, MATCAP2, BET1, DLG2, FAM107B, PPCS, FAAH2, PPP3R2, MPPE1, TCIM, ENDOD1, ATP11A, CHTOP, RAB12, ZNF502, TDRD1, LINC00485,
NCKAP5, MPZL2, GABRR1, LOC100128653, PCDHB14, IMMP2L, LINC01558, MYRFL, F10, FAM163A, STYXL2, ZNF283, LOC340017, LOC400654, CACNB2, L3MBTL4, LMTK2, LOC339874, SLC30A2, ASB14, ADIPOR1, DHX29, MTARC2, ATP13A3, KRT36,
FAM3B, SLC30A6, NOX1, PPARD, COX6A2, LINC00310, ANOS1, GUCY2F, CRYGD, CCN5, ENOSF1, LMF1, PSMG3, MBOAT1, PSMG2, CA5A, BAIAP2, EYA4, FGF18, EVA1C

Low expression (230):
ACIN1, TCF15, LECT2, MAPKBP1, MARK3, NPAP1, CEP250, RALGDS, NGDN, CTDP1, FBXO10, RAB29, PIP4P1, RPS21, MTNAP1, TRMT1, UBE2O, EXOSC6, TOX4, PCCB, APEX1, PES1, GPATCH2L, REG4, LOC100507562,
LOC100507221, MTA1, B4GALNT2, SLC35H1, ANKUB1, METTL17, ESS2, CXCL9, BCL2L13, IGHV2-5, CHM, RBM28, KLC1, GNA13, TBC1D29P, PGF, MAP2K2, CAT, TCP11L1, GTF3C5, GSS, ZHX3, QTRT1, ELMO2, RNF212,
TMEM268, PIP4K2B, PRMT5, ART5, MRPL38, MPHOSPH9, PLCG1, COL8A2, ZDHHC18, LMBR1L, RS1, IGF2BP2-AS1, BTG4, HBG2, NLE1, BMP10, NPIPB15, FTCD, PPIL2, MSL1, ZSWIM3, AKT1, STK11, CDON, ATP5F1A,
EXOC7, PIK3CD, GTF2A1, LOC284837, TRIM40, RBFA, KATNB1, OAZ2, MTRFR, NELFCD, MMS19, UBTF, TBC1D25, HDAC5, IPO4, EDC3, LINC00528, GADD45GIP1, TP53, FLT3LG, ECSIT, CHD8, KPLCE, COA8, SALL3,
RALY, ZER1, LOC645188, MLLT1, EIF5A, NKG7, CCDC106, OTUD5, HSF4, NEDD8, PLEKHO2, AKAP8L, DNAJC11, KRI1, CHD6, EIF5, METTL3, TBL1Y, RAB2B, LSM6, KCNF1, TRO, KCNH2, MBD3L1, LPAL2,
MTG2, MRPS2, CNTROB, GEMIN4, TBCD, SLC27A6, TMED8, THOC5, HECTD1, FRG1, PRR22, ZNF581, MAST3, KCTD2, TMEM131L, CINP, CLK3, UBE2NL, LOC283194, SPMAP2, MFN2, IGKV1D-8, PLA2G2D, HDHD5, POLR1A,
CERS1, SPECC1L, DCAF11, CENPT, SUPT16H, ASXL1, ACAN, PHF23, ENO1, C18ORF21, SYNE3, CBX6, FAM24A, INO80, PRKAG3, COL17A1, HM13, PARP2, CPSF1, WDR20, VGF, TSPEAR-AS2, FUT8, HIRA, SLC29A1,
SLC6A16, HOMER1, C15orf32, KRTAP11-1, BLMH, GARIN1A, GHRHR, C3P1, PIK3C3, WDR81, HEATR3, ZC3HC1, MRPL40, LAMP5, CHD5, CABIN1, SNORA68, LCN1, CNNM2, CTXN1, CARM1, KCNN3, TMEM63C, CARTPT, HEXD,
DYRK1B, LSM11, PIAS2, GMPR2, SELP, CTU2, NUP188, CIDEC, KRTAP19-3, CKLF, PQBP1, UQCC1, HIPK2, FAM216A, RBM38, SGSM2, SMYD3, CCDC22, MBD1, FERMT3, CST9L, ELK1, ZNF324B, OXA1L, STOML2,
BRSK2, FLT4, CHD1L, TPGS2, CFAP47
